# peroxisome biogenesis disorder 1A

Organism: Homo sapiens
Source: Rat Genome Database disease ontology annotations
Evidence codes: IAGP association of genotype and phenotype

A Zellweger syndrome that has material basis in homozygous or compound heterozygous mutation in the PEX1 gene on chromosome 7q21.

Genes annotated directly (5):
- PEX3 (peroxisomal biogenesis factor 3): IAGP from ClinVar PMID:25741868
- PEX2 (peroxisomal biogenesis factor 2): IAGP from ClinVar PMID:25741868
- PEX1 (peroxisomal biogenesis factor 1): IAGP from ClinVar; IAGP from OMIM; IAGP from ClinVar PMID:10447258; 13 more
- PEX5 (peroxisomal biogenesis factor 5): IAGP from ClinVar
- GATAD1 (GATA zinc finger domain containing 1): IAGP from ClinVar; IAGP from ClinVar PMID:11389485; IAGP from ClinVar PMID:16086329

Identifier: DOID:0080476
Synonyms: PBD1A; peroxisome biogenesis disorder 1A (Zellweger)
Parent terms: is a Zellweger syndrome
